# GOBP_T_HELPER_17_CELL_DIFFERENTIATION

Organism: Mus musculus
Source: MSigDB 2026.2.Mm, GO biological process

T-helper 17 cell differentiation

Members (40):
- Il2 (interleukin 2)
- Opa1 (OPA1, mitochondrial dynamin like GTPase)
- Tnfsf18 (tumor necrosis factor (ligand) superfamily, member 18)
- Zbtb7b (zinc finger and BTB domain containing 7B)
- Rc3h1 (RING CCCH (C3H) domains 1)
- Stat3 (signal transducer and activator of transcription 3)
- Il6 (interleukin 6)
- Zc3h12a (zinc finger CCCH type containing 12A)
- Cd69 (CD69 antigen)
- Tgfb1 (transforming growth factor, beta 1)
- Batf (basic leucine zipper transcription factor, ATF-like)
- Rora (RAR-related orphan receptor alpha)
- Smad7 (SMAD family member 7)
- Ly9 (lymphocyte antigen 9)
- Slamf6 (SLAM family member 6)
- Nfkbiz (nuclear factor of kappa light polypeptide gene enhancer in B cells inhibitor, zeta)
- Nfkbid (nuclear factor of kappa light polypeptide gene enhancer in B cells inhibitor, delta)
- Lgals1 (lectin, galactose binding, soluble 1)
- Il6ra (interleukin 6 receptor, alpha)
- Malt1 (MALT1 paracaspase)
- Ascl2 (achaete-scute family bHLH transcription factor 2)
- Pf4 (platelet factor 4)
- Jak3 (Janus kinase 3)
- Il4 (interleukin 4)
- Il23a (interleukin 23, alpha subunit p19)
- Brd4 (bromodomain containing 4)
- Rc3h2 (ring finger and CCCH-type zinc finger domains 2)
- Tbx21 (T-box 21)
- Loxl3 (lysyl oxidase-like 3)
- Mir326 (microRNA 326)
- Otud5 (OTU domain containing 5)
- Entpd7 (ectonucleoside triphosphate diphosphohydrolase 7)
- Rorc (RAR-related orphan receptor gamma)
- Foxp3 (forkhead box P3)
- Brd2 (bromodomain containing 2)
- Nlrp3 (NLR family, pyrin domain containing 3)
- Stat5a (signal transducer and activator of transcription 5A)
- Ep300 (E1A binding protein p300)
- Irf4 (interferon regulatory factor 4)
- Mir301 (microRNA 301)

Exact source: GO:0072539
